Organism: Saccharomyces cerevisiae S288C
Source: Saccharomyces Genome Database phenotype annotations

Genes whose perturbation gives this phenotype (38):
- YGR273C (uncharacterized protein): null, systematic mutation set PMID:23151179
- TPK1 (cAMP-dependent protein kinase catalytic subunit TPK1): null, systematic mutation set PMID:23151179
- GRX5 (monothiol glutaredoxin GRX5): null, systematic mutation set PMID:23151179
- TOM1 (E3 ubiquitin-protein ligase TOM1): null, systematic mutation set PMID:23151179
- SLH1 (RNA helicase): null, systematic mutation set PMID:23151179
- YJL182C: null, systematic mutation set PMID:23151179
- YPR064W (uncharacterized protein): null, systematic mutation set PMID:23151179
- AIM17 (Aim17p): null, systematic mutation set PMID:23151179
- SPT3 (transcriptional regulator SPT3): null, systematic mutation set PMID:23151179
- YDL242W (uncharacterized protein): null, systematic mutation set PMID:23151179
- ATG36 (Atg36p): null, systematic mutation set PMID:23151179
- SPG3 (Spg3p): null, systematic mutation set PMID:23151179
- FAP1 (Fap1p): null, systematic mutation set PMID:23151179
- RIM11 (serine/threonine protein kinase RIM11): null, systematic mutation set PMID:23151179
- RCI37 (Rci37p): null, systematic mutation set PMID:23151179
- EMA17 (Ema17p): null, systematic mutation set PMID:23151179
- GRR1 (SCF ubiquitin ligase complex subunit GRR1): null, systematic mutation set PMID:23151179
- MRPL50 (mitochondrial 54S ribosomal protein bL9m MRPL50): null, systematic mutation set PMID:23151179
- PPQ1 (protein-serine/threonine phosphatase): null, systematic mutation set PMID:23151179
- PUF6 (Puf6p): null, systematic mutation set PMID:23151179
- BUD25 (Bud25p): null, systematic mutation set PMID:23151179
- PXP3 (Pxp3p): null, systematic mutation set PMID:23151179
- YNR025C: null, systematic mutation set PMID:23151179
- PCL9 (Pcl9p): null, systematic mutation set PMID:23151179
- GSH2 (glutathione synthase): null, systematic mutation set PMID:23151179
- PPM2 (tRNA methyltransferase PPM2): null, systematic mutation set PMID:23151179
- YIL028W: null, systematic mutation set PMID:23151179
- RNH70 (Rnh70p): null, systematic mutation set PMID:23151179
- MAL12 (alpha-glucosidase MAL12): null, systematic mutation set PMID:23151179
- LPP1 (phosphatidate phosphatase LPP1): null, systematic mutation set PMID:23151179
- VHS2 (Vhs2p): null, systematic mutation set PMID:23151179
- VID28 (glucose-induced degradation complex subunit VID28): null, systematic mutation set PMID:23151179
- ITR1 (myo-inositol transporter ITR1): null, systematic mutation set PMID:23151179
- NAS2 (Nas2p): null, systematic mutation set PMID:23151179
- YIA6 (NAD+ transporter): null, systematic mutation set PMID:23151179
- NOT3 (CCR4-NOT core subunit NOT3): null, systematic mutation set PMID:23151179
- SOK2 (Sok2p): null, systematic mutation set PMID:23151179
- WHI2 (Whi2p): null, systematic mutation set PMID:23151179

Phenotype: chemical compound accumulation: increased (nickel cation)
Parent terms: is a chemical compound accumulation: increased
